Organism: Caenorhabditis elegans
Source: Gene Ontology annotations
Aspect: cellular component
Evidence codes: IBA biological aspect of ancestor; IEA electronic annotation

Genes annotated directly (4):
- unc-11 (Phosphatidylinositol-binding clathrin assembly protein unc-11): is active in, IBA | located in, IEA
- hipr-1 (Huntington interacting protein related 1): is active in, IBA
- tag-138 (ENTH domain-containing protein): is active in, IBA
- fcho-1 (FCH domain only protein 2): is active in, IBA

Genes annotated directly: located in, IEA (6):
- rab-35 (Ras-related protein Rab-35)
- rme-4 (UDENN domain-containing protein)
- rme-6 (Receptor-mediated endocytosis protein 6)
- vps-18 (Vacuolar protein sorting-associated protein 18 homolog)
- vps-33.2 (Vacuolar protein sorting-associated protein 33B)
- vps-41 (Vacuolar protein sorting-associated protein 41 homolog)

Further genes annotated to more specific terms (23):
- chc-1 (putative clathrin heavy chain 1)
- clic-1 (Clathrin light chain)
- ncap-1 (NECAP PHear domain-containing protein)
- rabr-1 (RAB family)
- apm-1 (MHD domain-containing protein)
- unc-41 (Putative stoned B-like protein)
- aps-2 (AP complex subunit sigma)
- apa-2 (AP-2 complex subunit alpha)
- rab-8 (Ras-related protein Rab-8A)
- unc-17 (Vesicular acetylcholine transporter unc-17)
- gopc-1 (Golgi-associated PDZ and coiled-coil motif-containing protein)
- apg-1 (AP-1 complex subunit gamma)
- ida-1 (Receptor-type tyrosine-protein phosphatase-like ida-1)
- apb-1 (AP complex subunit beta)
- dpy-23 (AP-2 complex subunit mu)
- aps-1 (AP complex subunit sigma)
- unc-101 (AP-1 complex subunit mu-1-I;MHD domain-containing protein)
- epn-1 (ENTH domain-containing protein)
- apb-3 (AP-3 complex subunit beta)
- rsd-3 (ENTH domain-containing protein)
- lin-10 (Protein lin-10)
- Y45G5AM.9 (Aftiphilin clathrin-binding box domain-containing protein;Clathrin_bdg domain-containing protein;Transcription factor)
- sac-2 (Inositol phosphatase domain-containing protein;SAC domain-containing protein)

GO term: clathrin-coated vesicle
A vesicle with a coat formed of clathrin connected to the membrane via one of the clathrin adaptor complexes.
Identifier: GO:0030136
Parent terms: is a coated vesicle
Child terms with annotated genes: trans-Golgi network transport vesicle (14); clathrin-coated vesicle membrane (17); clathrin-coated endocytic vesicle (8)
